Natural killer cell, Liver, Hepatocellular Carcinoma
Homo sapiens, CellMarker 2.0

Cell Ontology: CL:0000623
Papers: Analysis of single-cell RNAseq identifies transitional states of T cells associated with hepatocellular carcinoma. Clinical and translational medicine 2020 (PMID 32659053) | Understanding initiation and progression of hepatocellular carcinoma through single cell sequencing. Biochimica et biophysica acta. Reviews on cancer 2022 (PMID 35304295)
Tissue: Liver
Condition: Hepatocellular Carcinoma

Marker genes (5):
- CXCR6 (C-X-C motif chemokine receptor 6): review (PMID 35304295)
- EOMES (eomesodermin): review (PMID 35304295)
- FCGR3A (Fc gamma receptor IIIa): reported as CD16; experiment (PMID 32659053)
- GNLY (granulysin): experiment (PMID 32659053)
- GZMB (granzyme B): experiment (PMID 32659053)
